Organism: Homo sapiens
Source: DisGeNET, all sources
Class: Finding

Score 0.1 to 0.3 (12):
SLC26A2 GABRD GABRG2 SCN1A SCN1B SCN2A SCN9A RBM8A ZMPSTE24 ADGRV1 STX1B HCN1

Disease: Tibial torsion
UMLS: C0426900
